PMC3599769-1479-5876-11-57-S7.xlsx-Sheet1-Supplementary Table 6 List Of Genes Down-Regulated In miR-200c Mimic Transduced MDA-MB-231 Cells
Homo sapiens, Enrichr library Rummagene signatures

Study: PMC3599769
Set type: gene sets mined from supplementary tables of open-access papers
Resource: https://rummagene.com/

Labelled down (474):
ENDOD1 CCDC127 MAFG FAM131C NCKAP5L LTBP1 ADH1C SCG5 VTI1B MTSS1 MAP3K5 ANGPTL4 NOL4 TMEM17 PNPLA3 CEBPD ENPP1 NDNF FBXW7 PPP1R18 GRIK4 SETBP1 ST8SIA4 APOL1 SULT1A1
CT45A7 MEPE L1CAM TENT5C PHF10 FJX1 ADAM19 PCDHB9 CT45A9 KIF13A DNAJB4 MMP14 PARP9 SUSD5 MFAP2 STC1 L3HYPDH CPOX SHC3 PRH1 ANKH PNRC1 OR5P2 SERPIND1 SULT1A3
DRC9 PAPPA KLRC1 SERTAD3 ZFPM2 IGLON5 SEC14L2 FSCN1 FZD8 SERINC1 LOXL4 ZSWIM4 MSANTD2 TNFSF10 SULT1A2 IRAK3 PLAC9 MBD5 HGD TNS2 FRG2B GGT2P SCN5A CXCR5 OLFML2A
CDCA4 PRB2 SLC37A2 CREB3L1 GBP3 LMX1B PCSK5 RSRP1 MYL12B TFAP2A SORCS2 OR5A1 EGLN3 RHOJ PGGHG SEC31B VIPR1 GGTLC3 CAPZA3 PCDHB16 SLC4A4 RAB43 KDELR3 CASTOR2 PRKCA
CASTOR3P VEGFA AOC3 CA12 SESN3 MYRF SEMA3C SELENBP1 ITGA5 ST3GAL5 PLPP3 PTPN22 BACE1 DOCK10 XCL1 DNASE1L3 RBM48 APOL3 FN3KRP EPDR1 SLIT2 RPL9 ADAM8 SLC9A9 NR4A2
RIN1 TCAF1 PHF21A STRADB CSF1 CD22 CLIC6 SULT1A4 EBF4 PLOD2 SPRED3 AUH ARPC1A CTSB SOX1 KANK2 TNIK SSBP2 C8G ADH1A APIP FSIP2 COLGALT2 SLC2A3 IGFBP4
SSPN PYCARD GFPT2 CDH11 GBP2 MRC2 SLCO4A1 F2RL2 CRISPLD2 GGTLC2 SHISA2 OR2T1 PANX1 NRG1 CFL2 ADGRA3 CHRDL1 SH3PXD2B RHBDL1 SLC2A14 HOXD10 RGL1 CCR9 DYRK3 ALDOC
NT5E CYP27A1 PRKACB NQO1 PRLR RASD1 LRP5 ATRX KCNN4 DNAAF11 MCRIP1 FIGNL2 PTPRS LPXN LOX POGLUT1 ZEB2 BCL3 THEMIS2 FGD1 DNAH11 TMEM45A TUBB2A FOXF2 CARD6
FXYD4 TMEM163 P3H1 EHD1 MINDY2 FAM162A LAMC1 GGT1 ZBTB20 KLHDC8B GNG2 SEC23A PRICKLE2 ADH1B FKBP6 KLRK1 TFAP2C RASSF4 SATB1 TSC22D1 SH3PXD2A PTGS2 PDK2 PYROXD2 ETV1
OAS2 ADGRG1 CHN2 MYL12A CD99 LPAR4 PLCG1 CT45A6 CNTNAP3C TPSG1 CCDC69 NDRG1 CCDC80 IGSF5 ZMIZ1 ZNF503 PRRT2 FARP1 LAPTM5 TIMP2 CNIH4 LRRC47 HTRA1 C1QTNF5 SPTLC3
SPRED1 TLR7 BNIP3 LHFPL6 CNIH3 HIPK2 RHBDF1 TBXAS1 DENND5B ANKRD29 KRT80 UPRT CMKLR1 RNF146 GBGT1 PRH2 KCNJ3 TTLL7 SEPTIN6 GADL1 NUDT4 HSD3B1 CATSPERT RFX3 CT45A10
ISM1 TXNIP TIGD3 LRP4 CNTNAP3B KAZN CMTM3 AFAP1L2 CASTOR1 ZRSR2 CT45A3 IL7 LYSMD1 PER1 CT45A8 CYP1B1 HMGN2 GBP1 OPN3 PPP2R2C PECAM1 POGLUT2 TNC ST6GALNAC2 EMP1
ANXA10 H6PD RALGDS CASP1 FKBP14 MUC15 OR10G2 CNTNAP3 ZEB1 CNTNAP1 KLRC4 RBP3 PCDHB10 PPP4R4 SEMA6B FRG1 PLOD1 SVIL ZNF292 CTSO G6PC2 DPY19L1 CTSK PLXNB3 IRF2BPL
NPAS2 NRP1 HMGA2 MAGED1 PCDHB4 CYBRD1 EDNRA P4HA1 BDNF S100A4 CT45A5 HIPK3 DDR2 SPAG4 PRB1 PRKG1 GP1BA MCFD2 BCL11A C3AR1 CRTAP CFH PRDM6 PIGZ ABCC3
ATP8A1 CAPN5 TFPI TGIF2LX ABHD4 PDE3B GABRE SLC16A9 EDNRB GLCCI1 PNLIPRP2 NAV1 IFT172 MPP4 ZNF32 CORO2B GGT3P SAMD9L RCN1 MEX3D LINGO4 CA9 ITGA10 HMGB3 RPS6KB1
SHISA4 SPHK1 PXYLP1 RDX PLXND1 SOX4 SNED1 SLC30A3 PROS1 ADGRF5 PDE7B VTCN1 HAS2 GSG1 ITGB3 CT45A2 ZRSR2P1 SLC20A1 OCA2 CPNE2 BMF FBXW10 AP1S2 FN1 IKZF2
CD82 GRIN3A SLC14A1 CPXCR1 PAG1 LRP1 GPAM LGR5 FBXW10B PCDHB5 GGTLC1 WLS TIE1 ANGPTL2 TGIF2LY XCL2 FZD1 PLXDC2 WNT2B PCDHB12 P2RY6 FRG2 LY96 HSD3B2 PCDHB11
PIEZO2 CD302 LRIG1 KLRC2 FBN1 FAM20C NNMT DNAH1 EFNB2 DNASE1L2 MPEG1 TBKBP1 PRR32 FMNL3 PHF13 APOL4 PCDHB13 MORC4 TTLL2 MDGA1 MXRA7 ITGB8 PTGER2 FRG2C ADAMTS15
CT45A1 BHLHE41 GPC2 KLRC4-KLRK1 GCKR MFRP PRB3 APOL2 FERMT2 PCDH9 GLI3 PRB4 TRIB2 YPEL3 VLDLR PELO GPC6 PCDHB14 CPE FADS1 PCDHB8 NFE2L3 RPRM HYCC1
